abnormal cochlear hair cell inter-stereocilial links morphology
Mus musculus (genes given as human orthologs), Harmonizome dataset MPO Gene-Phenotype Associations

any structural anomaly in the morphologically and biochemically distinct link types that extend between the stereocilia of cochlear hair bundles; link types can be distinguished by their relative sensitivities to treatment with calcium chelators and the protease subtilisin; in the mature mouse cochlea, tip links and horizontal top connectors are the only inter-stereocilial links associated with the hair bundle; ankle links and transient lateral links are both prominent features of developing auditory hair bundles (Mammalian Phenotype Ontology, MP_0004577)

Link: http://www.informatics.jax.org/searches/Phat.cgi?id=MP:0004577
Set type: phenotype
Association: gene-phenotype associations from phenotyping studies of knockout mice
Measurement: association by various assays depending on phenotype

Genes (7):
- ADGRV1 (adhesion G protein-coupled receptor V1)
- CDH23 (cadherin related 23)
- GRXCR1 (glutaredoxin and cysteine rich domain containing 1)
- MYO7A (myosin VIIA)
- PCDH15 (protocadherin related 15)
- USH1C (USH1 protein network component harmonin)
- USH1G (USH1 protein network component sans)
